Organism: Homo sapiens
Source: Enrichr library Rummagene transcription factors
Set type: gene sets mined from supplementary tables of open-access papers
Resource: https://rummagene.com/

Genes (1210):
AAK1, ABCC3, ABCC4, ABHD5, ABITRAM, ABTB2, ACAD10, ACAP1, ACBD3, ACER3, ACOT13, ACSS1, ACTG2, ACTN1, ACYP1, ADAM12, ADAM23, ADAM33, ADAMTS4, ADAMTS5, ADAMTSL5, ADCK5, ADCY7, ADCY9, ADGRB2,
ADGRL4, ADIPOR1, AFF4, AFMID, AFTPH, AGAP3, AGER, AGFG1, AIDA, AKAP8, AKR1C1, AKR1C2, AKR1C3, AKR1C4, ALCAM, ALDH1B1, ALDH1L1, ALDH3B1, ALDH9A1, ALKBH3, ALYREF, AMPD2, AMPH, ANGEL1, ANGEL2,
ANGPT1, ANK1, ANKLE2, ANKRA2, ANKRD13A, ANKRD13C, ANKRD24, ANKRD52, ANO10, ANO8, ANP32B, ANXA1, ANXA11, ANXA5, ANXA9, AOX1, AP1G1, AP1S1, AP2B1, AP2S1, AP4M1, APBB1IP, APEH, APH1A, APLP1,
ARHGAP18, ARHGAP19, ARHGAP21, ARHGAP27, ARHGAP42, ARID1B, ARL4C, ARL5A, ARMH1, ARMH4, ARSI, ASB8, ASPHD1, ASTN2, ATAD3A, ATAD3B, ATAD3C, ATE1, ATF1, ATF2, ATG10, ATP10A, ATP11C, ATP13A3, ATP1B1,
ATP2B4, ATP2C1, ATP6V1A, ATP6V1B2, ATP6V1D, ATP6V1G2, ATP8B1, ATRX, ATXN2, ATXN7L1, AVL9, B3GALNT1, B3GNT9, B4GALNT4, B4GALT4, BABAM2, BAG2, BAIAP3, BASP1, BAZ2A, BBS2, BCAT2, BDKRB1, BET1, BFSP1,
BHMT2, BIRC8, BLOC1S5, BLOC1S6, BLTP2, BLZF1, BNC2, BORCS6, BTD, BTG2, BTRC, C2CD2, C5, CA12, CABCOCO1, CACHD1, CACNA1A, CACNA1C, CACNB3, CACNG6, CACNG7, CALD1, CALHM5, CAMLG, CAND1,
CAND2, CAPG, CAPNS1, CAPRIN2, CARD9, CARM1, CARS2, CASC3, CASK, CASP1, CASP4, CASP5, CASTOR2, CASTOR3P, CBARP, CBLB, CBX1, CC2D2A, CCDC125, CCDC136, CCDC180, CCDC68, CCDC71L, CCIN, CCNG1,
CCNI, CCT8, CD22, CD248, CD46, CD72, CDADC1, CDC14B, CDC14C, CDC42EP3, CDH11, CDH5, CDK14, CDKN2A, CDKN2B, CDR2L, CDS2, CEACAM1, CEACAM5, CEACAM6, CEACAM7, CEMIP2, CEND1, CENPT, CFAP44,
CFAP68, CFAP69, CHIC1, CHMP3, CHN1, CHPF, CHST15, CLASP1, CLCC1, CLCF1, CLCN5, CLIC4, CLIP4, CLMP, CLN8, CLPP, CMC2, CNIH4, CNN1, CNNM4, CNOT3, CNOT6, CNPY4, CNTNAP1, COL16A1,
COL27A1, COL5A1, COL5A3, COL7A1, COMMD1, COQ4, COQ5, CORO1A, CPNE2, CPS1, CPSF7, CPT1C, CPXM1, CRABP2, CREG1, CS, CSGALNACT2, CSPG4, CSRP1, CSRP2, CTAGE1, CTAGE15, CTAGE4, CTAGE6, CTAGE8,
CTAGE9, CTH, CTNNAL1, CTPS1, CTSC, CTU2, CWC25, CYB5R4, CYBC1, CYCS, CYTH2, DACT3, DAP3, DCLRE1A, DCTD, DCTN5, DCUN1D1, DDAH2, DDB1, DEGS1, DENND5B, DERL3, DES, DGCR2, DHX40,
DIO2, DIRAS2, DISC1, DLG3, DMGDH, DNA2, DNAAF9, DNAJC10, DNAJC7, DNAL4, DNASE1, DNM1, DNMT1, DNMT3A, DNTTIP1, DNTTIP2, DOCK10, DOCK9, DOK5, DOP1B, DPF1, DPH6, DPP8, DPY19L1, DRAM1,
DSP, DTNA, DUS3L, DYRK1B, DYRK2, EDEM1, EDEM2, EDIL3, EFCAB14, EFCAB7, EFHC1, EGFR, EGLN2, EHBP1L1, EHD3, EIF1AX, EIF1AY, EIF2B4, EIF4A3, EIF4EBP2, ELFN1, ELL2, ELMO2, ELN, ELOVL4,
EMC3, EMC9, EML3, EMP2, EMP3, ENC1, ENO2, ENPEP, EPHB3, EPHB4, EPS8L2, ETF1, ETS1, EVA1A, EVI5, EXTL1, F2R, F2RL2, FABP3, FAIM2, FAM131A, FAM167B, FAM171A1, FAM171B, FAM174B,
FAM20C, FAM216A, FAM222B, FAM32A, FAR1, FASTKD2, FBXL19, FBXO17, FBXO41, FBXO8, FBXW2, FBXW7, FCHSD1, FCRLB, FDXR, FERMT3, FES, FGF13, FGFR2, FKBP11, FLNB, FMNL2, FOXC2, FOXO1, FOXO3,
FOXP1, FRAT1, FSD1, FSTL3, FTSJ1, FTSJ3, FZD7, G3BP2, GABPB2, GADD45GIP1, GALC, GALK1, GALNT2, GATB, GBE1, GBP1, GBP2, GBP3, GCK, GCLC, GDF11, GDI1, GDI2, GFRA1, GLI1,
GLI2, GLO1, GLRB, GLUL, GNA13, GNAQ, GNAZ, GNB1, GNG11, GNL3, GNPDA1, GOLGA4, GOLM1, GOLPH3L, GOPC, GPAT3, GPCPD1, GPN1, GPR108, GPR161, GPR162, GPR173, GPSM3, GPX3, GRAMD1B,
GRK2, GRK6, GSTZ1, GTF3A, GTPBP4, GTPBP8, H1-10, H1-2, H2AC4, H2AC8, H3-3A, H3-5, HAP1, HECA, HERPUD2, HGH1, HIF1A, HIF1AN, HIP1, HIPK1, HIPK2, HIPK3, HLX, HMBOX1, HMGCL,
HMOX1, HNRNPUL1, HOMER1, HOXA10, HOXB2, HPD, HPS1, HPS6, HRH1, HS6ST1, HSD17B8, HSD3B7, HSP90AA1, HSP90AA4P, HSPA12A, HTATIP2, HYAL2, HYOU1, IAH1, ICMT, IDH3A, IER5L, IFT27, IGF2BP2, IGFBP4,
IGFBP5, IGFN1, IKBKE, IL10RB, IL11, IL15RA, IL1RAP, IL4I1, IL6R, IL6ST, IL7R, ILF3, INAFM1, INPP4A, INPP5A, INPPL1, INSIG1, IPMK, IPO11, IQCN, IQGAP1, IQSEC1, IRAK1, ISLR2, ISOC2,
ITGA3, ITGA7, ITPR3, ITSN1, JARID2, JOSD2, JPH2, KANK2, KAT2A, KCNC4, KCNH2, KCNIP3, KCTD17, KDELR3, KDM1A, KEAP1, KIAA0319L, KIAA0513, KIAA1755, KIF16B, KIF3B, KIF5A, KIRREL3, KLF16, KLF5,
KLF7, KLHDC3, KLHDC8B, KLHL2, KLHL36, KLHL42, KLHL9, KPNA1, KPNA4, KRCC1, KRIT1, KTI12, KTN1, L3HYPDH, LAMA5, LAMP2, LAMTOR1, LAMTOR2, LAMTOR3, LARP1B, LBH, LDOC1, LENG9, LIPH, LMAN2,
LMBR1L, LMNB2, LOX, LOXL1, LPCAT4, LPIN2, LRFN4, LRP10, LRP6, LRRC20, LSM14A, LSM7, LUZP1, LYPD6B, LYPLA2, LYRM1, LZTS1, MACF1, MAFB, MAFG, MAGI2, MAGT1, MAMSTR, MAOA, MAP2K1,
MAP3K12, MAP3K5, MAP4K4, MAP4K5, MAP6, MAPK1, MAPK1IP1L, MAPK3, MAPK6, MAPRE1, MAPRE3, MARCHF8, MATCAP1, MBTPS1, MCAM, MCTP1, MCUB, MDGA1, MDM2, ME3, MECP2, MED15, MEF2D, MFSD2A, MFSD6,
MIA2, MICAL1, MICAL2, MICOS13, MIDN, MIF4GD, MIGA1, MISP3, MKS1, MLH1, MMGT1, MNMIP1, MOCS2, MOGS, MON1B, MPDZ, MPHOSPH6, MPP3, MPRIP, MR1, MRAS, MRGPRF, MRNIP, MRPL34, MRPS35,
MRPS6, MRPS9, MRS2, MSH6, MSRB3, MSX1, MTCL1, MTMR1, MTMR14, MTMR6, MTPN, MUC1, MVB12A, MXD4, MYH7B, MYO10, MYO18A, NABP1, NACAD, NALF1, NANP, NAPB, NAT10, NCSTN, NDC1,
NDRG4, NDUFA5, NECTIN3, NEGR1, NEK7, NELFB, NHLRC4, NID1, NINJ1, NIPAL3, NKAP, NLGN2, NLRC5, NLRP1, NOL3, NOL6, NPAS3, NPM2, NPTN, NPTXR, NQO2, NR0B1, NRP2, NRXN2, NSMCE2,
NT5DC2, NTM, NTPCR, NUAK1, NUCLEOLIN, NUDCD1, NUDT15, NUDT16L1, NUP155, NUP43, NUP88, NUTM2A, NUTM2B, NUTM2D, NUTM2E, NUTM2F, NUTM2G, NYAP1, OAZ2, OGFRL1, OLFML3, OMA1, OPA3, ORAI2, ORMDL2,
OSGIN1, OSGIN2, OSMR, OTOF, OXR1, P2RX4, P2RX6, P3H2, P4HA1, PAFAH1B2, PAFAH2, PAG1, PALM3, PAN2, PAN3, PANK3, PANX2, PAQR3, PAQR7, PARD3, PARVA, PBLD, PC, PCBP2, PDCD4,
PDE10A, PDGFC, PDHX, PDLIM7, PDPK1, PDPK2P, PDPR, PEX6, PGAM5, PGAP4, PGD, PGF, PGM3, PHACTR4, PHC2, PHETA2, PHF1, PHF10, PHKB, PHLDA2, PHLDB1, PIANP, PIAS2, PIAS3, PIGS,
PIGW, PIP5KL1, PIR, PJA2, PKD1L2, PLAC8, PLCG1, PLD1, PLEKHA4, PLEKHA8, PLEKHA8P1, PLEKHG4, PLEKHG5, PLEKHM1, PLEKHN1, PLOD3, PLPP2, PLSCR4, PLXNA3, PLXNB3, PLXND1, PNRC2, POFUT3, POGLUT1, POGLUT2,
POGLUT3, POLR1A, POLR3E, POLR3G, POLR3GL, POM121, POM121B, POM121C, PPARA, PPL, PPM1A, PPM1F, PPP1CB, PPP1CC, PPP1R14B, PPP2R5B, PPRC1, PPT1, PRDM4, PRKAB2, PRKAR2A, PRKCZ, PRKDC, PRMT5, PRR5L,
PRR7, PRRT1, PRRT2, PRXL2B, PSG1, PSG3, PSG4, PSG6, PSG7, PSG8, PSG9, PSMB5, PSMD9, PTBP3, PTEN, PTGDR, PTGER1, PTGR1, PTP4A2, PTPN14, PTPN21, PTPN9, PTPRN, PUDP, PUS1,
PUS7, PUSL1, PXMP4, PXYLP1, PYGB, PYGO1, PYM1, QKI, RAB11FIP2, RAB14, RAB15, RAB23, RAB27A, RAB36, RAB39B, RAB3B, RAB8B, RAP1GAP, RAP2B, RAPGEF2, RARG, RASSF1, RASSF7, RBM15B, RBMS1,
RBPMS2, RC3H2, RCAN3, RCC1, RCN1, RCN3, RDX, RECQL5, REEP2, REXO1, RGL1, RGS20, RGS4, RIN2, RIOX2, RIT1, RMC1, RMND5A, RMND5B, RND2, RNF103, RNF103-CHMP3, RNF112, RNF141, RNF144B,
RNF145, RNF20, RNF38, RNF44, RNPS1, ROBO1, ROCK2, RP2, RPGRIP1L, RPP40, RPS6KA4, RPS6KA6, RPS6KB2, RRAS2, RTF1, RTN4RL1, RUFY2, RUSC1, RUVBL2, RYK, SAP30, SAR1B, SARM1, SBNO1, SCAMP1,
SCN1B, SCN8A, SCUBE3, SDCBP, SEC14L1, SEC14L5, SEC22B, SEC24A, SEC24B, SEC63, SECISBP2, SELENOM, SEMA3A, SEMA4F, SENP2, SEPTIN2, SERHL, SERHL2, SERPINB9, SESN2, SETD5, SETD7, SF3B3, SGMS2, SGPP1,
SGTA, SH2D5, SH3GLB1, SH3PXD2A, SHC1, SHISA4, SHISA5, SHOC2, SHOX2, SIDT2, SIPA1, SIPA1L3, SLC12A9, SLC16A12, SLC17A5, SLC17A9, SLC22A17, SLC25A43, SLC29A1, SLC35B4, SLC35D1, SLC35E2A, SLC35E2B, SLC36A1, SLC37A2,
SLC40A1, SLC41A1, SLC41A3, SLC48A1, SLC4A8, SLC7A11, SLC9A8, SLCO3A1, SLIRP, SMAD2, SMARCB1, SMIM10L1, SMIM19, SNAP23, SNAPC2, SNAPC4, SNPH, SNRNP27, SNX1, SNX27, SNX30, SOAT2, SOCS4, SOCS5, SP100,
SPACDR, SPATA18, SPCS2, SPEG, SPHK1, SPOCD1, SPOPL, SPP1, SPPL2A, SPRYD4, SPTLC1, SPTLC2, SQSTM1, SRPK1, SRPK2, SRXN1, SS18, SSH3, ST3GAL2, ST6GALNAC5, STARD9, STAT4, STEAP3, STK39, STK40,
STRIP1, STX16, STX2, STX3, STXBP1, SUCLG1, SUMF1, SUPT16H, SUPT3H, SURF2, SURF4, SV2A, SVIP, SYNC, SYNPO, SYT11, TACC2, TACSTD2, TAF5L, TAGLN, TAOK1, TATDN3, TBC1D2, TBC1D5, TBC1D8,
TBCEL, TBXA2R, TBXAS1, TCEAL7, TCIRG1, TCN2, TEAD1, TENT5C, TEX2, TFDP2, TFPI, TGFB1, TGFB1I1, TGFB2, TGFBR1, TGFBR2, THAP12, THAP7, THBS2, THEMIS2, THG1L, THRA, THUMPD1, TIGD2, TIMP3,
TIMP4, TK2, TLCD1, TLCD3A, TLN1, TM2D3, TMBIM6, TMEM116, TMEM119, TMEM131L, TMEM132B, TMEM179B, TMEM181, TMEM184B, TMEM200A, TMEM200B, TMEM201, TMEM220, TMEM250, TMEM38B, TMEM40, TMEM41A, TMEM50B, TMEM54, TMEM63A,
TMEM9, TMOD2, TMX1, TNC, TNFAIP2, TNFAIP6, TNFRSF10A, TNFRSF10B, TNFRSF10C, TNFRSF10D, TNFRSF14, TNFRSF8, TNFSF13B, TNFSF18, TNRC6A, TNRC6C, TNS1, TOMM34, TOP1MT, TOR1A, TOR2A, TPCN1, TPK1, TPM1, TPM2,
TPP1, TPPP3, TPRG1L, TRAF5, TRAPPC9, TRIM2, TRIM3, TRIM44, TRIM46, TRIM54, TRIM62, TRIO, TRIP10, TRMT6, TRNP1, TRPS1, TRPV4, TSC22D3, TSHZ1, TSPAN8, TSR2, TTC39A, TTC7B, TUB, TUBB6,
TULP3, TYSND1, U2AF2, UBALD1, UBE2G2, UBE2Q2, UBE4B, UBL7, UCK1, UCKL1, UGCG, UHMK1, UNC119B, UNC13D, UNKL, UPB1, URB2, USP1, USP12, USP15, USP30, USP31, USP35, USP38, USP39,
USP40, UXS1, VARS1, VAV2, VEGFB, VGLL3, VIPAS39, VMA21, VPS11, VPS26C, VPS36, VPS4B, VPS8, VRK3, WASF2, WASHC2A, WASHC2C, WBP2, WDFY3, WDR37, WDR43, WDR6, WNK1, WNT10B, WT1,
WWP2, XIAP, XPO1, XPR1, XRCC1, XYLT1, XYLT2, YES1, YWHAH, ZBED5, ZBTB18, ZBTB5, ZC3H13, ZC3H6, ZDHHC20, ZDHHC4, ZFAND6, ZFP36L1, ZFP36L2, ZFR, ZFYVE9, ZHX3, ZMYND12, ZMYND8, ZNF274,
ZNF385A, ZNF395, ZNF397, ZNF746, ZNF804A, ZNF880, ZNRF3, ZXDA, ZXDB, ZYX

Gene list: PMC8350019-mmc2.xlsx-DESeq2 Pten Vs Control Batch LF-ENSG LTF
Study: PMC8350019
